embryonic/larval anal pad
Drosophila melanogaster, Alliance of Genome Resources curated wild-type expression

Organ consisting of paired symmetrical plates composed of large cuboidal cells, covered in a thin cuticle, and located ventrally on the last segment of the embryo/larva surrounding the anus.

Identifier: FBbt:00001894
Synonyms: larval anal pad
Parent terms: is a anal pad; is a ventral ectoderm derivative; part of embryonic/larval anus

Genes expressed here (8):
- Plod (procollagen lysyl hydroxylase): (embryonic stage 17, in situ reporter) PMID:20888931; (embryonic stage 16, in situ reporter) PMID:21111816; 4 more
- NKCC (sodium potassium chloride cotransporter): (embryonic stage 17, RNA in situ) PMID:19828839; (embryonic stage 16, RNA in situ) PMID:19828839; 1 more
- bab1 (bric a brac 1): (embryonic stage 17, in situ reporter) PMID:2827169
- Gdap1 (Gdap1): (embryonic stage 17, in situ reporter) PMID:25122658; (first instar larval stage, in situ reporter) PMID:25122658
- hry (hairy): (embryonic stage 16, in situ reporter) PMID:28305477; (embryonic stage 17, in situ reporter) PMID:28305477
- tnc (tenectin): (embryonic stage 15, RNA in situ) PMID:22876194
- dsb (debris buster): (embryonic stage 16, RNA in situ) PMID:28821389; (embryonic stage 16, immunohistochemistry) PMID:28821389
- kcc (kazachoc): (embryonic stage 17, RNA in situ) PMID:19828839; (embryonic stage 15, RNA in situ) PMID:19828839; 1 more
